IL5
Homo sapiens, Harmonizome dataset Pathway Commons Protein-Protein Interactions

interleukin 5. This gene encodes a cytokine that acts as a growth and differentiation factor for both B cells and eosinophils. The encoded cytokine plays a major role in the regulation of eosinophil formation, maturation, recruitment and survival. The increased production of this cytokine may be related to pathogenesis of eosinophil-dependent inflammatory diseases. This cytokine functions by binding to its receptor, which is a heterodimer, whose beta subunit is shared with the receptors for interleukine 3 (IL3) and colony stimulating factor 2 (CSF2/GM-CSF). This gene is located on chromosome 5 within a cytokine gene cluster which includes interleukin 4 (IL4), interleukin 13 (IL13), and CSF2 . This gene, IL4, and IL13 may be regulated coordinately by long-range regulatory elements spread over 120 kilobases on chromosome 5q31. [provided by RefSeq, Jul 2013] (NCBI Entrez Gene Database, 3567)

Link: http://www.ncbi.nlm.nih.gov/gene/3567
Set type: interacting protein
Association: protein-protein associations from low-throughput or high-throughput protein-protein interaction data
Measurement: association by data aggregation

Genes (21):
- AKT1 (AKT serine/threonine kinase 1)
- AKT2 (AKT serine/threonine kinase 2)
- AKT3 (AKT serine/threonine kinase 3)
- CSF2RB (colony stimulating factor 2 receptor subunit beta)
- HRAS (HRas proto-oncogene, GTPase)
- IL5RA (interleukin 5 receptor subunit alpha)
- IRS1 (insulin receptor substrate 1)
- IRS2 (insulin receptor substrate 2)
- JAK2 (Janus kinase 2)
- JAK3 (Janus kinase 3)
- PDPK1 (3-phosphoinositide dependent protein kinase 1)
- PIK3CA (phosphatidylinositol-4,5-bisphosphate 3-kinase catalytic subunit alpha)
- PIK3CB (phosphatidylinositol-4,5-bisphosphate 3-kinase catalytic subunit beta)
- PIK3R1 (phosphoinositide-3-kinase regulatory subunit 1)
- PRKACA (protein kinase cAMP-activated catalytic subunit alpha)
- SHC1 (SHC adaptor protein 1)
- SLA2 (Src like adaptor 2)
- SOS1 (SOS Ras/Rac guanine nucleotide exchange factor 1)
- SOS2 (SOS Ras/Rho guanine nucleotide exchange factor 2)
- STAT5A (signal transducer and activator of transcription 5A)
- STAT5B (signal transducer and activator of transcription 5B)
